Organism: Homo sapiens
Source: miEAA, GO Annotations indirect mature

microRNAs (519):
hsa-let-7a-3p, hsa-let-7a-5p, hsa-let-7b-3p, hsa-let-7b-5p, hsa-let-7c-5p, hsa-let-7d-5p, hsa-let-7e-5p, hsa-let-7f-1-3p, hsa-let-7f-2-3p, hsa-let-7f-5p, hsa-let-7g-5p, hsa-let-7i-5p, hsa-miR-1-3p, hsa-miR-100-5p, hsa-miR-103a-3p, hsa-miR-106a-3p, hsa-miR-106a-5p, hsa-miR-106b-5p, hsa-miR-107, hsa-miR-10a-5p, hsa-miR-10b-5p, hsa-miR-1185-1-3p, hsa-miR-1185-2-3p, hsa-miR-1207-5p, hsa-miR-122-5p,
hsa-miR-1225-5p, hsa-miR-1226-3p, hsa-miR-1229-5p, hsa-miR-122b-3p, hsa-miR-1234-3p, hsa-miR-124-3p, hsa-miR-1252-5p, hsa-miR-125a-3p, hsa-miR-1260a, hsa-miR-1260b, hsa-miR-1265, hsa-miR-1273h-5p, hsa-miR-1277-5p, hsa-miR-1279, hsa-miR-128-3p, hsa-miR-1292-3p, hsa-miR-1295b-5p, hsa-miR-1296-5p, hsa-miR-1297, hsa-miR-1304-3p, hsa-miR-1307-3p, hsa-miR-130a-3p, hsa-miR-130a-5p, hsa-miR-130b-3p, hsa-miR-130b-5p,
hsa-miR-1324, hsa-miR-134-5p, hsa-miR-143-5p, hsa-miR-145-3p, hsa-miR-145-5p, hsa-miR-147a, hsa-miR-147b-3p, hsa-miR-148b-3p, hsa-miR-149-3p, hsa-miR-150-5p, hsa-miR-1587, hsa-miR-15a-5p, hsa-miR-15b-5p, hsa-miR-16-5p, hsa-miR-17-5p, hsa-miR-181a-5p, hsa-miR-181b-5p, hsa-miR-181c-5p, hsa-miR-181d-5p, hsa-miR-1827, hsa-miR-183-3p, hsa-miR-185-5p, hsa-miR-186-3p, hsa-miR-186-5p, hsa-miR-188-3p,
hsa-miR-18a-5p, hsa-miR-190a-3p, hsa-miR-1910-3p, hsa-miR-1910-5p, hsa-miR-1912-3p, hsa-miR-1914-5p, hsa-miR-192-5p, hsa-miR-193b-3p, hsa-miR-194-3p, hsa-miR-195-5p, hsa-miR-197-3p, hsa-miR-199a-5p, hsa-miR-199b-5p, hsa-miR-202-3p, hsa-miR-20a-5p, hsa-miR-20b-5p, hsa-miR-21-3p, hsa-miR-21-5p, hsa-miR-210-3p, hsa-miR-2114-3p, hsa-miR-215-3p, hsa-miR-215-5p, hsa-miR-216a-3p, hsa-miR-221-5p, hsa-miR-222-3p,
hsa-miR-223-5p, hsa-miR-2355-5p, hsa-miR-2392, hsa-miR-23a-3p, hsa-miR-23b-3p, hsa-miR-23c, hsa-miR-24-3p, hsa-miR-2681-5p, hsa-miR-2682-5p, hsa-miR-26a-5p, hsa-miR-26b-5p, hsa-miR-27a-3p, hsa-miR-27b-3p, hsa-miR-296-3p, hsa-miR-297, hsa-miR-300, hsa-miR-301a-3p, hsa-miR-301b-3p, hsa-miR-302a-3p, hsa-miR-302b-3p, hsa-miR-302b-5p, hsa-miR-302c-3p, hsa-miR-302d-3p, hsa-miR-302d-5p, hsa-miR-302e,
hsa-miR-302f, hsa-miR-30a-5p, hsa-miR-30b-3p, hsa-miR-30c-1-3p, hsa-miR-30c-2-3p, hsa-miR-31-5p, hsa-miR-3117-5p, hsa-miR-3118, hsa-miR-3120-5p, hsa-miR-3121-5p, hsa-miR-3123, hsa-miR-3130-5p, hsa-miR-3135b, hsa-miR-3136-5p, hsa-miR-3138, hsa-miR-3149, hsa-miR-3155a, hsa-miR-3155b, hsa-miR-3156-3p, hsa-miR-3157-5p, hsa-miR-3160-3p, hsa-miR-3163, hsa-miR-3165, hsa-miR-3171, hsa-miR-3184-3p,
hsa-miR-3184-5p, hsa-miR-3190-5p, hsa-miR-3194-3p, hsa-miR-3200-3p, hsa-miR-320a-3p, hsa-miR-330-3p, hsa-miR-338-3p, hsa-miR-339-5p, hsa-miR-34a-5p, hsa-miR-34b-5p, hsa-miR-3605-5p, hsa-miR-3613-3p, hsa-miR-3614-5p, hsa-miR-3620-5p, hsa-miR-3622b-5p, hsa-miR-363-5p, hsa-miR-3650, hsa-miR-3652, hsa-miR-3661, hsa-miR-3664-5p, hsa-miR-3665, hsa-miR-3666, hsa-miR-3667-5p, hsa-miR-3672, hsa-miR-3681-3p,
hsa-miR-3689a-3p, hsa-miR-3689b-3p, hsa-miR-3689c, hsa-miR-3689d, hsa-miR-3692-5p, hsa-miR-371a-5p, hsa-miR-371b-5p, hsa-miR-372-3p, hsa-miR-372-5p, hsa-miR-373-3p, hsa-miR-373-5p, hsa-miR-376c-3p, hsa-miR-381-3p, hsa-miR-383-3p, hsa-miR-3923, hsa-miR-3926, hsa-miR-3929, hsa-miR-3934-5p, hsa-miR-3940-3p, hsa-miR-3944-5p, hsa-miR-3945, hsa-miR-3977, hsa-miR-423-3p, hsa-miR-423-5p, hsa-miR-424-5p,
hsa-miR-4252, hsa-miR-4253, hsa-miR-4254, hsa-miR-4262, hsa-miR-4266, hsa-miR-4268, hsa-miR-4269, hsa-miR-4275, hsa-miR-4283, hsa-miR-4284, hsa-miR-4289, hsa-miR-4295, hsa-miR-4297, hsa-miR-4301, hsa-miR-4302, hsa-miR-4311, hsa-miR-4325, hsa-miR-4421, hsa-miR-4422, hsa-miR-4423-3p, hsa-miR-4430, hsa-miR-4432, hsa-miR-4433a-3p, hsa-miR-4434, hsa-miR-4438,
hsa-miR-4439, hsa-miR-4446-3p, hsa-miR-4455, hsa-miR-4458, hsa-miR-4465, hsa-miR-4468, hsa-miR-4474-5p, hsa-miR-4478, hsa-miR-448, hsa-miR-4482-5p, hsa-miR-4486, hsa-miR-4487, hsa-miR-4491, hsa-miR-4492, hsa-miR-4498, hsa-miR-449c-5p, hsa-miR-4500, hsa-miR-4505, hsa-miR-4506, hsa-miR-4513, hsa-miR-4514, hsa-miR-4516, hsa-miR-451b, hsa-miR-4522, hsa-miR-4524a-5p,
hsa-miR-4524b-5p, hsa-miR-4530, hsa-miR-454-3p, hsa-miR-4540, hsa-miR-455-3p, hsa-miR-4633-3p, hsa-miR-4638-5p, hsa-miR-4643, hsa-miR-4649-3p, hsa-miR-4649-5p, hsa-miR-4656, hsa-miR-4657, hsa-miR-466, hsa-miR-4666a-3p, hsa-miR-4666a-5p, hsa-miR-4666b, hsa-miR-4668-5p, hsa-miR-4675, hsa-miR-4680-5p, hsa-miR-4683, hsa-miR-4685-5p, hsa-miR-4692, hsa-miR-4695-3p, hsa-miR-4695-5p, hsa-miR-4696,
hsa-miR-4704-3p, hsa-miR-4711-3p, hsa-miR-4722-5p, hsa-miR-4724-3p, hsa-miR-4725-5p, hsa-miR-4728-5p, hsa-miR-4729, hsa-miR-4731-5p, hsa-miR-4736, hsa-miR-4741, hsa-miR-4746-3p, hsa-miR-4753-3p, hsa-miR-4753-5p, hsa-miR-4755-3p, hsa-miR-4762-5p, hsa-miR-4763-3p, hsa-miR-4764-5p, hsa-miR-4766-3p, hsa-miR-4768-3p, hsa-miR-4772-3p, hsa-miR-4779, hsa-miR-4786-5p, hsa-miR-4789-3p, hsa-miR-4789-5p, hsa-miR-4793-3p,
hsa-miR-4793-5p, hsa-miR-4800-5p, hsa-miR-483-3p, hsa-miR-484, hsa-miR-485-5p, hsa-miR-492, hsa-miR-497-5p, hsa-miR-5001-3p, hsa-miR-5001-5p, hsa-miR-5003-5p, hsa-miR-5009-5p, hsa-miR-500a-5p, hsa-miR-500b-3p, hsa-miR-501-3p, hsa-miR-5011-3p, hsa-miR-5011-5p, hsa-miR-503-3p, hsa-miR-503-5p, hsa-miR-504-3p, hsa-miR-505-3p, hsa-miR-506-5p, hsa-miR-508-5p, hsa-miR-5089-5p, hsa-miR-5092, hsa-miR-511-3p,
hsa-miR-511-5p, hsa-miR-512-3p, hsa-miR-513b-5p, hsa-miR-5187-5p, hsa-miR-5195-3p, hsa-miR-5197-5p, hsa-miR-519a-3p, hsa-miR-519b-3p, hsa-miR-519c-3p, hsa-miR-519d-3p, hsa-miR-520a-3p, hsa-miR-520b-3p, hsa-miR-520c-3p, hsa-miR-520d-3p, hsa-miR-520e-3p, hsa-miR-520g-3p, hsa-miR-520h, hsa-miR-526b-3p, hsa-miR-532-3p, hsa-miR-548ac, hsa-miR-548ad-3p, hsa-miR-548ae-3p, hsa-miR-548ah-3p, hsa-miR-548aj-3p, hsa-miR-548aj-5p,
hsa-miR-548am-3p, hsa-miR-548aq-3p, hsa-miR-548bb-3p, hsa-miR-548c-3p, hsa-miR-548d-3p, hsa-miR-548e-5p, hsa-miR-548f-5p, hsa-miR-548g-5p, hsa-miR-548h-3p, hsa-miR-548j-3p, hsa-miR-548p, hsa-miR-548s, hsa-miR-548x-3p, hsa-miR-548x-5p, hsa-miR-548z, hsa-miR-558, hsa-miR-5580-3p, hsa-miR-5580-5p, hsa-miR-5581-5p, hsa-miR-5582-5p, hsa-miR-5586-5p, hsa-miR-5589-3p, hsa-miR-5589-5p, hsa-miR-564, hsa-miR-567,
hsa-miR-5684, hsa-miR-5691, hsa-miR-5699-3p, hsa-miR-5700, hsa-miR-5701, hsa-miR-5703, hsa-miR-575, hsa-miR-5787, hsa-miR-580-5p, hsa-miR-583, hsa-miR-590-5p, hsa-miR-606, hsa-miR-6076, hsa-miR-6085, hsa-miR-6134, hsa-miR-615-3p, hsa-miR-616-5p, hsa-miR-619-3p, hsa-miR-619-5p, hsa-miR-625-3p, hsa-miR-628-3p, hsa-miR-631, hsa-miR-646, hsa-miR-6499-3p, hsa-miR-6500-3p,
hsa-miR-6500-5p, hsa-miR-6501-3p, hsa-miR-6502-3p, hsa-miR-6506-5p, hsa-miR-651-3p, hsa-miR-6510-3p, hsa-miR-6511a-5p, hsa-miR-6512-3p, hsa-miR-656-3p, hsa-miR-657, hsa-miR-661, hsa-miR-662, hsa-miR-665, hsa-miR-6715b-5p, hsa-miR-6720-5p, hsa-miR-6728-3p, hsa-miR-6728-5p, hsa-miR-6729-3p, hsa-miR-6729-5p, hsa-miR-6730-3p, hsa-miR-6731-5p, hsa-miR-6741-3p, hsa-miR-6745, hsa-miR-6747-3p, hsa-miR-675-3p,
hsa-miR-6762-3p, hsa-miR-6768-3p, hsa-miR-6770-5p, hsa-miR-6771-3p, hsa-miR-6773-3p, hsa-miR-6778-3p, hsa-miR-6779-5p, hsa-miR-6780a-5p, hsa-miR-6782-3p, hsa-miR-6785-5p, hsa-miR-6787-3p, hsa-miR-6788-5p, hsa-miR-6790-3p, hsa-miR-6791-3p, hsa-miR-6797-3p, hsa-miR-6799-5p, hsa-miR-6805-3p, hsa-miR-6807-5p, hsa-miR-6808-5p, hsa-miR-6813-3p, hsa-miR-6813-5p, hsa-miR-6817-3p, hsa-miR-6820-3p, hsa-miR-6820-5p, hsa-miR-6821-3p,
hsa-miR-6823-3p, hsa-miR-6829-3p, hsa-miR-6829-5p, hsa-miR-6830-3p, hsa-miR-6832-3p, hsa-miR-6836-3p, hsa-miR-6837-5p, hsa-miR-6838-3p, hsa-miR-6838-5p, hsa-miR-6841-3p, hsa-miR-6841-5p, hsa-miR-6842-3p, hsa-miR-6849-3p, hsa-miR-6853-5p, hsa-miR-6855-3p, hsa-miR-6857-3p, hsa-miR-6862-5p, hsa-miR-6864-3p, hsa-miR-6867-5p, hsa-miR-6871-5p, hsa-miR-6874-5p, hsa-miR-6878-5p, hsa-miR-6882-3p, hsa-miR-6883-5p, hsa-miR-6884-5p,
hsa-miR-6885-3p, hsa-miR-6888-3p, hsa-miR-6888-5p, hsa-miR-6890-3p, hsa-miR-6893-5p, hsa-miR-6894-5p, hsa-miR-7106-5p, hsa-miR-7107-5p, hsa-miR-7150, hsa-miR-7151-3p, hsa-miR-7160-5p, hsa-miR-7162-3p, hsa-miR-762, hsa-miR-764, hsa-miR-765, hsa-miR-766-3p, hsa-miR-769-5p, hsa-miR-7703, hsa-miR-7849-3p, hsa-miR-7854-3p, hsa-miR-7977, hsa-miR-8058, hsa-miR-8073, hsa-miR-8085, hsa-miR-8086,
hsa-miR-877-5p, hsa-miR-885-3p, hsa-miR-885-5p, hsa-miR-887-5p, hsa-miR-888-3p, hsa-miR-889-3p, hsa-miR-889-5p, hsa-miR-890, hsa-miR-92a-3p, hsa-miR-92b-3p, hsa-miR-93-3p, hsa-miR-93-5p, hsa-miR-939-3p, hsa-miR-940, hsa-miR-942-5p, hsa-miR-98-3p, hsa-miR-98-5p, hsa-miR-99a-5p, hsa-miR-99b-5p

microRNA set: DNA replication initiation (GO:0006270)
